# positive regulation of reciprocal meiotic recombination

Organism: Arabidopsis thaliana
Source: Gene Ontology annotations
Aspect: biological process
Evidence codes: IMP mutant phenotype

Any process that increases the frequency, rate or extent of recombination during meiosis. Reciprocal meiotic recombination is the cell cycle process in which double strand breaks are formed and repaired through a double Holliday junction intermediate.

Genes annotated directly (1):
- AT1G12790 (DNA ligase-like protein): involved in, IMP PMID:24656236

Identifier: GO:0010845
Parent terms: is a regulation of reciprocal meiotic recombination; is a positive regulation of meiotic nuclear division; is a positive regulation of DNA recombination
Regulates: positively regulates reciprocal meiotic recombination
